GO Biological Process 2018
Organism: Caenorhabditis elegans
Source: WormEnrichr
Each entry lists genes annotated to a Gene Ontology biological process.

## actin nucleation (GO:0045010)
Genes: arx-3, arx-4, C46H11.3, arx-5, arx-1, arx-2, arx-7

## phospholipid catabolic process (GO:0009395)
Genes: asm-1, asm-2, gpcp-1, R05D11.9, gpcp-2, asm-3

## positive regulation of defense response (GO:0031349)
Genes: atf-7, daf-16, snf-12, pmk-1, zip-2, sta-2, vhp-1

## negative regulation of defense response (GO:0031348)
Genes: nol-6, atf-7, octr-1, kgb-1, vhp-1

## negative regulation of centrosome cycle (GO:0046606)
Genes: hcp-3, hcp-4, atx-2, cul-1, skr-2, lin-23, skr-1, sel-10

## positive regulation of chromosome organization (GO:2001252)
Genes: rod-1, atx-2, ndc-80, knl-3, crn-1, spdl-1

## regulation of mitotic cytokinesis (GO:1902412)
Genes: pab-1, szy-20, atx-2, zyg-1, tbg-1, klp-7

## phenol-containing compound biosynthetic process (GO:0046189)
Genes: bas-1, tdc-1, cat-4, tbh-1, pah-1

## aromatic amino acid family catabolic process (GO:0009074)
Genes: Y53G8B.1, qdpr-1, hpd-1, hgo-1, C31H2.4, pah-1, gst-43, gst-42

## erythrose 4-phosphate/phosphoenolpyruvate family amino acid catabolic process (GO:1902222)
Genes: Y53G8B.1, qdpr-1, hgo-1, pah-1, gst-43, gst-42

## L-phenylalanine metabolic process (GO:0006558)
Genes: Y53G8B.1, qdpr-1, hgo-1, pah-1, gst-43, gst-42

## alpha-amino acid catabolic process (GO:1901606)
Genes: hpd-1, Y71G12B.10, haly-1, B0250.5, C31H2.4, pah-1, alh-8, ahcy-1

## arl-3
Genes: arl-6, pat-4, knl-3, lis-1, meg-4, knl-1, meg-3

## cellular response to nutrient levels (GO:0031669)
Genes: ragc-1, ZK632.12, raga-1, wrn-1, epg-8, bec-1, daf-15

## regulation of early endosome to late endosome transport (GO:2000641)
Genes: sand-1, bec-1, rab-7, tbc-2, sorf-2, sorf-1

## negative regulation of cytoskeleton organization (GO:0051494)
Genes: unc-78, vab-19, ppfr-1, efa-6, mei-1, bmk-1, lev-11, unc-94

## negative regulation of cellular response to transforming growth factor beta stimulus (GO:1903845)
Genes: che-3, che-2, lon-1, lon-2, unc-2, daf-5, bra-1, egl-4

## regulation of protein localization to kinetochore (GO:1905340)
Genes: rod-1, ndc-80, zyg-1, bub-1, knl-1, zwl-1, spdl-1

## peptidyl-tyrosine modification (GO:0018212)
Genes: svh-2, cam-1, tpst-1, tpst-2, mbk-2, vab-1

## nitrogen compound transport (GO:0071705)
Genes: dat-1, ced-7, cat-1, hrg-3, hrg-4, hrg-1, ttr-52

## pteridine-containing compound biosynthetic process (GO:0042559)
Genes: qdpr-1, mai-2, mai-1, Y106G6E.4, ptps-1, cat-4

## pyrimidine ribonucleoside biosynthetic process (GO:0046132)
Genes: F40F8.1, cdd-1, cdd-2, umps-1, C29F7.3, R12E2.11

## positive regulation of small GTPase mediated signal transduction (GO:0051057)
Genes: ptp-2, let-765, riok-1, sur-7, soc-2, ksr-1, cdf-1, rgef-1

## regulation of meiotic nuclear division (GO:0040020)
Genes: kin-18, nos-3, gld-3, plk-2, cdk-1, met-2

## development of primary male sexual characteristics (GO:0046546)
Genes: ten-1, cdk-4, fkh-6, cyd-1, sys-1, lin-9

## positive regulation of transport (GO:0051050)
Genes: chc-1, cdk-5, dab-1, sel-2, nekl-2, mtm-3, mca-3

## positive regulation of nervous system development (GO:0051962)
Genes: cdk-5, unc-104, fsn-1, rpm-1, casy-1, ppm-2

## positive regulation of cellular component biogenesis (GO:0044089)
Genes: cdk-5, unc-104, fsn-1, rpm-1, casy-1, ppm-2

## negative regulation of cytoplasmic transport (GO:1903650)
Genes: egl-3, cdk-5, vps-51, unc-104, vps-53, vps-52

## regulation of cellular response to manganese ion (GO:1905802)
Genes: jnk-1, dat-1, ced-3, smf-1, csp-1, gst-1, wdr-23, skn-1

## regulation of synapse disassembly (GO:1905806)
Genes: egl-1, ric-7, ced-3, gsnl-1, ced-4, ced-9

## epidermal cell differentiation (GO:0009913)
Genes: elt-1, ref-1, ceh-16, lin-41, lin-22

## negative regulation of oocyte development (GO:0060283)
Genes: pde-6, egrh-1, kin-2, ceh-18, inx-22, inx-14

## negative regulation of cell maturation (GO:1903430)
Genes: pde-6, egrh-1, kin-2, ceh-18, inx-22, inx-14

## 7-methylguanosine RNA capping (GO:0009452)
Genes: tag-72, cmtr-2, pir-1, cmtr-1, pir-2, cel-1

## regulation of cell cycle phase transition (GO:1901987)
Genes: cki-2, cki-1, xpb-1, lin-35, cyd-1

## regulation of cGMP-mediated signaling (GO:0010752)
Genes: tax-4, pde-5, cng-1, daf-25, pde-2, pde-1, tax-2, egl-4

## cognition (GO:0050890)
Genes: pkc-1, gcy-28, cng-1, scd-2, glc-3, hen-1

## negative regulation of kinase activity (GO:0033673)
Genes: F37A4.2, egg-5, inx-19, egg-4, cdc-48.3, cnt-1, dnj-7, nsy-4

## regulation of cellular protein metabolic process (GO:0032268)
Genes: fog-1, abcf-3, puf-12, gex-2, puf-8, gcn-1, let-363, cpb-1

